# osteoblast fate commitment

Organism: Canis lupus familiaris
Source: Gene Ontology annotations
Aspect: biological process
Evidence codes: IEA electronic annotation

The commitment of mesenchymal cells to the specific cell fate of an osteoblast. An osteoblast is a bone-forming cell which secretes an extracellular matrix. Hydroxyapatite crystals are then deposited into the matrix to form bone.

Genes annotated directly (1):
- SH3PXD2B (SH3 and PX domains 2B): involved in, IEA

Identifier: GO:0002051
Parent terms: is a cell fate commitment; part of osteoblast differentiation
